basal protein localization
Danio rerio, FishEnrichr library Phenotype GeneRIF Predicted zscore

Set type: genes predicted for the term from their co-expression with genes already linked to it

Genes (68):
dzip1l, draxina, srgap2, ift56, ruvbl2, egfra, cdc14aa, cdx1b, gna13a, cep72, cdkl1, cep290, lef1, pkd2, lbx2, kif17, mul2, odad3, csrp1a, nes, ahi1, gnrh2, prok2, aspm, dock1,
prdm5, foxj1a, spns2, musk, cyp17a1, disc1, sim1a, cetn4, tmem67, flncb, fgfrl1b, rhol, smad7, dnaaf4, slc2a10, six1b, sycp1, ncln, piwil1, zdhhc16a, tfap2c, abrab, cep131, casp2, aldh1a2,
myod1, lrp5, stk36, gsdf, drc4, ttll3, myh10, dmrt1, myog, ift88, pgr, daw1, oc90, cc2d2a, nusap1, klf2a, amh, elavl2
